Organism: Homo sapiens
Source: DGIdb

Targets (17):
- HSP90AA1 (heat shock protein 90 alpha family class A member 1): DTC
- POLH (DNA polymerase eta): DTC
- EHMT2 (euchromatic histone lysine methyltransferase 2): DTC
- IDH1 (isocitrate dehydrogenase (NADP(+)) 1): DTC
- FASN (fatty acid synthase): DTC
- VDR (vitamin D receptor): DTC
- ATXN2 (ataxin 2): DTC
- POLI (DNA polymerase iota): DTC
- BAZ2B (bromodomain adjacent to zinc finger domain 2B): DTC
- PLK1 (polo like kinase 1): DTC
- HPGD (15-hydroxyprostaglandin dehydrogenase): DTC
- XBP1 (X-box binding protein 1): DTC
- KDM4A (lysine demethylase 4A): DTC
- MAPT (microtubule associated protein tau): DTC
- CBX1 (chromobox 1): DTC
- GMNN (geminin DNA replication inhibitor): DTC
- ALDH1A1 (aldehyde dehydrogenase 1 family member A1): DTC

Compound: BI-87E7
